Relations of Homo sapiens TRDC in curated interaction databases, through Pathway Commons

TRDC is in a complex with CD247 (IntAct) [PMID 14681455, 16418397, 23348415, 28920588, 30976362, 31461748]; CD3E (IntAct) [PMID 14681455, 16418397, 23348415, 28920588, 30976362, 31461748]; CD3G (IntAct) [PMID 14681455, 16418397, 23348415, 28920588, 30976362, 31461748]; TRGC1 (IntAct) [PMID 14681455, 16418397, 23348415, 28920588, 30976362, 31461748]; TRGC2 (IntAct) [PMID 14681455, 16418397, 23348415, 28920588, 30976362, 31461748].